# ZBTB7B (zinc finger and BTB domain containing 7B)

Organism: Homo sapiens
Source: ChEA3, GTEx co-expression library
Content: the 300 genes whose expression follows the factor's most closely across GTEx samples

Co-expressed genes (300):
EFNA4, MARK2, INAVA, RPS6KB2, CBLC, VAV3, SACK1G, PKP3, GGT6, REEP4, FAM110A, ARHGEF5, RAPGEFL1, TET3, JUP, N4BP1, IL17RE, MPZL3, KLF5, STAP2, LAD1, SDC1, MAPK13, ANO9, IRF6,
SPINT1, PKP1, GJB3, SH2D3A, TRIM29, LTB4R, DEGS2, BNIPL, SACK1C, TEN1, TMEM154, STK24, C19orf33, NIPAL1, NECTIN4, SLC61A1, KLF3, KLC3, GJB5, ESRP1, IL20RB, EPHX3, ZNF750, CERS3, RDH13,
CARD14, DGKA, TMPRSS13, KDF1, CCDC120, SDR42E1, CWH43, SERPINB5, GRHL2, SCAMP2, PTK6, SGPL1, ASCL2, STARD5, TINCR, ADGRF4, PNPLA1, ALDH3B2, TMEM79, EVPL, GLTP, SACK1H, CAMSAP3, IL18, APRT,
TUFT1, RAB25, COL17A1, KCNK7, EIF6, F2RL1, PLA2G4F, PERP, CTNNBIP1, KRT80, PPP1R13L, POF1B, CAPNS2, ZNF440, PGLYRP3, PLEKHN1, XKRX, TFAP2A, MYCL, SERPINB8, RDH12, ETV3, DSC3, CHMP4C, ADAT3,
LYPD3, SACK1B, SBSN, LTB4R2, TMEM102, FOXN1, CDC42BPG, KLK11, CRB3, SLC39A2, GPR87, SIRT7, SP6, TP63, GID8, RARG, CASZ1, BICD2, LIPM, NBEAL2, CYP4F22, TGM5, PARD6G, ACER1, LINC02560,
DSP, ARHGEF19, C6orf132, VAMP8, VDR, IL36R, EPHB3, SDR9C7, ARF6, NKPD1, HS3ST6, CDCP1, DMKN, AATBC, NECTIN1, PROM2, CHP2, SLC46A2, SULT2B1, SACK1F, ZDHHC5, LY6G6C, NIPAL4, DAPL1, ABCA12,
ELOVL1, IFFO2, NAPRT, XCR1, UBAC2, SPPL3, KLK7, ACVR1B, KRTDAP, EFNA3, WFDC5, RAB38, NCCRP1, CAPN1, ELL3, SLURP1, CYP4F12, IPPK, HES2, SH3BP1, HNRNPA1P33, LGALS7, UNC93A, ZDHHC12, TFAP2C,
THEM5, CCDC137, RHOV, GAN, CLTB, TLCD3A, ALOX12B, LGALSL, MST1R, GRHL1, APH1A, ALOXE3, ARHGEF35, PGLYRP4, ADGRF2P, POU2F3, TMEM254, BPIFC, IGSF3, PYM1, CCDC12, TMEM134, AHNAK2, PHLDB3, MROH6,
IL20RA, PGAP2, IL36RN, LINC00640, ANKRD35, SDCBP2, TNS4, MGME1, TSPO, DTX2, KLK5, NMRAL2P, PLP2, SERPINA12, KLK8, PSAPL1, NHSL3, GNA15, EXPH5, CASP14, RAB3D, ELMO3, KLF4, ATP2C2-AS1, CD1A,
ST14, KRT23, RCC2, HOPX, OSBPL2, GJB4, SMPDL3A, RNF39, TMEM45B, SH3GL1, TBC1D10A, CDH1, DSG1, CDHR1, RNF227, NOD2, CLDN1, GPR157, OVOL2, LINC02247, IQANK1, SLC35F2, HR, PTPRF, INKA1,
EDDM13, EPHA1, RNF135, MLIP-IT1, ATP2C2, TMEM45A, LIMK2, SP1, ESRP2, PLA2G4E, GATA3, CORO2A, ZNF57, PUSL1, SLC27A4, ATP7A, GPRIN2, CRYBG1, RALBP1, TUT7, TRIM35, MYO5B, SYTL1, ATP6V1C2, DEGS1,
TMEM184A, PRSS8, PRRG4, LAMB4, AADACL2, RNF43, IRX4, ATF2, GSDMC, KRT10, LY6D, SDR16C5, METRNL, LYPD5, PLA2G3, HMGCR, IL36B, ZBTB7C, SCEL, ADAM15, ERBB2, SFN, BLMH, GSDMA, PRRG2
